Gene set: Lymphomatous thyroiditis
Species: Homo sapiens
Database: Enrichr library Rare Diseases AutoRIF Gene Lists
Set type: genes associated with a disease
Resource: https://amp.pharm.mssm.edu/geneshot/

Genes (103):
- ACE (angiotensin I converting enzyme)
- ACR (acrosin)
- ADCYAP1 (adenylate cyclase activating polypeptide 1)
- ANG (angiogenin)
- APC (APC regulator of Wnt signaling pathway)
- APOE (apolipoprotein E)
- APP (amyloid beta precursor protein)
- BACE1 (beta-secretase 1)
- BCR (BCR activator of RhoGEF and GTPase)
- BDNF (brain derived neurotrophic factor)
- BRAF (B-Raf proto-oncogene, serine/threonine kinase)
- C3 (complement C3)
- CA1 (carbonic anhydrase 1)
- CA2 (carbonic anhydrase 2)
- CA3 (carbonic anhydrase 3)
- CAD (carbamoyl-phosphate synthetase 2, aspartate transcarbamylase, and dihydroorotase)
- CASP3 (caspase 3)
- CCL2 (C-C motif chemokine ligand 2)
- CD14 (CD14 molecule)
- CD19 (CD19 molecule)
- CD1A (CD1a molecule)
- CD28 (CD28 molecule)
- CD34 (CD34 molecule)
- CD4 (CD4 molecule)
- CD40 (CD40 molecule)
- CD44 (CD44 molecule (IN blood group))
- CD5 (CD5 molecule)
- CD68 (CD68 molecule)
- CEACAM5 (CEA cell adhesion molecule 5)
- COIL (coilin)
- CRH (corticotropin releasing hormone)
- CRP (C-reactive protein)
- CTLA4 (cytotoxic T-lymphocyte associated protein 4)
- CXCL10 (C-X-C motif chemokine ligand 10)
- DSG1 (desmoglein 1)
- DSG3 (desmoglein 3)
- DST (dystonin)
- ECD (ecdysoneless cell cycle regulator)
- EGF (epidermal growth factor)
- EGFR (epidermal growth factor receptor)
- ERBB2 (erb-b2 receptor tyrosine kinase 2)
- FAS (Fas cell surface death receptor)
- FGF2 (fibroblast growth factor 2)
- FOS (Fos proto-oncogene, AP-1 transcription factor subunit)
- FOXP3 (forkhead box P3)
- GAL (galanin and GMAP prepropeptide)
- GAN (gigaxonin)
- GFAP (glial fibrillary acidic protein)
- GPI (glucose-6-phosphate isomerase)
- HBA1 (hemoglobin subunit alpha 1)
- HCCS (holocytochrome c synthase)
- HGF (hepatocyte growth factor)
- HLA-A (major histocompatibility complex, class I, A)
- HLA-B (major histocompatibility complex, class I, B)
- HLA-DQB1 (major histocompatibility complex, class II, DQ beta 1)
- HLA-DRB1 (major histocompatibility complex, class II, DR beta 1)
- HP (haptoglobin)
- ICAM1 (intercellular adhesion molecule 1)
- IDE (insulin degrading enzyme)
- IL10 (interleukin 10)
- IL17C (interleukin 17C)
- IL18 (interleukin 18)
- IL1B (interleukin 1 beta)
- IL6 (interleukin 6)
- ITCH (itchy E3 ubiquitin protein ligase)
- KIT (KIT proto-oncogene, receptor tyrosine kinase)
- LGALS3 (galectin 3)
- LGI1 (leucine rich glioma inactivated 1)
- MKI67 (marker of proliferation Ki-67)
- MMD (monocyte to macrophage differentiation associated)
- MPO (myeloperoxidase)
- MYC (MYC proto-oncogene, bHLH transcription factor)
- NODAL (nodal growth differentiation factor)
- NOS2 (nitric oxide synthase 2)
- PCNA (proliferating cell nuclear antigen)
- PNP (purine nucleoside phosphorylase)
- POLE (DNA polymerase epsilon, catalytic subunit)
- POMC (proopiomelanocortin)
- PON1 (paraoxonase 1)
- PRKN (parkin RBR E3 ubiquitin protein ligase)
- PTGS2 (prostaglandin-endoperoxide synthase 2)
- PTH (parathyroid hormone)
- PTPN22 (protein tyrosine phosphatase non-receptor type 22)
- REN (renin)
- RET (ret proto-oncogene)
- RHO (rhodopsin)
- SCT (secretin)
- SNCA (synuclein alpha)
- SNCB (synuclein beta)
- SOD1 (superoxide dismutase 1)
- SRC (SRC proto-oncogene, non-receptor tyrosine kinase)
- SRI (sorcin)
- SSB (small RNA binding exonuclease protection factor La)
- STAT3 (signal transducer and activator of transcription 3)
- TG (thyroglobulin)
- TGFB1 (transforming growth factor beta 1)
- TLE5 (TLE family member 5, transcriptional modulator)
- TNF (tumor necrosis factor)
- TPO (thyroid peroxidase)
- TRH (thyrotropin releasing hormone)
- TSHR (thyroid stimulating hormone receptor)
- TTPA (alpha tocopherol transfer protein)
- VDR (vitamin D receptor)
